Organism: Homo sapiens
Source: BloodGen3 blood transcription modules
Method: co-expression across 16 blood transcriptome conditions

Genes (19):
- CLEC2D (C-type lectin domain family 2 member D)
- CLIP4 (CAP-Gly domain containing linker protein family member 4)
- CLYBL (citramalyl-CoA lyase)
- COG6 (component of oligomeric golgi complex 6)
- DHX36 (DEAH-box helicase 36)
- EIF2A (eukaryotic translation initiation factor 2A)
- FAM89A (family with sequence similarity 89 member A)
- FBXO28 (F-box protein 28)
- GCLM (glutamate-cysteine ligase modifier subunit)
- GORAB (golgin, RAB6 interacting)
- IREB2 (iron responsive element binding protein 2)
- MCFD2 (multiple coagulation factor deficiency 2, ER cargo receptor complex subunit)
- PDHX (pyruvate dehydrogenase complex component X)
- PIGV (phosphatidylinositol glycan anchor biosynthesis class V)
- PUS3 (pseudouridine synthase 3)
- TCF12 (transcription factor 12)
- TRNT1 (tRNA nucleotidyl transferase 1)
- WBP11 (WW domain binding protein 11)
- ZNF195 (zinc finger protein 195)

Module: M15.79 Mitochondrial Stress/Proteasome
Module aggregate: A3
